GTF2B (general transcription factor IIB) (part 3 of 3)
Homo sapiens, TFLink, small- and large-scale evidence

Targets, continued:
PHF23 GCNT4 MSMO1 CEACAM18 XPO7 H2BC3 KCNJ10 TTBK2 AP5S1 STK10 DMRTA1 IL10RB ARFGEF1 HSCB FGD4 PHPT1 TMEM209 TSPAN4 ASB3 CATSPERT VAV2 NDC80 H3C1 DPAGT1 SLC30A6
WDR73 UBE2L5 DNPH1 DCTN3 ABHD1 TASOR2 PEA15 CSNK1G3 CTIF ANGPTL6 ITGB1BP1 SIAE UPF3A OPHN1 RAD21 CT83 EPS8L3 RPGRIP1L PAPPA CLSPN MND1 CDK11B PTPN1 SLC25A3 REPS1
PTOV1 TRIM59 SAMTOR RRP1 PTGER3 CCDC13 BRD3 RAB21 DCPS PERP VMAC BMPR2 OR11H4 ZNF600 ENPP1 MID1IP1 FER FTSJ3 OSBPL7 H2AC4 KLF6 MED1 SLC4A1AP CCDC157 WDR12
ADAM29 UBTD2 PIGB LIG4 RBPMS MIDN BET1L PLXND1 TSPAN18 CDS2 HNRNPAB ZNF439 AKAP13 MED15 SERINC1 BBS9 FANCG CLEC12A FBXL19 ELOF1 TAX1BP3 PUS7L ZNF470 TRAJ22 RBM3
CD109 ALAS1 PALS1 ZNF256 CHCHD2 TK1 RPL34 INAFM1 SELPLG ALDH1L1 EPDR1 N4BP2L2 DESI1 ELP5 C8G PCDH18 PAQR4 LAMB2 ZC3H10 PEX16 YKT6 DTYMK UBE2S ING5 RPS6KA5
KCNK1 NIPBL DLX6 HYOU1 ULBP2 NHLRC4 LRRC23 SLC39A8 LMNA AP2S1 NCKAP1L FAM199X PRKAA1 OAZ1 MRPS18B CHMP4B ANKFY1 IFNLR1 GDAP2 REEP4 DFFB SMARCC1 COA3 CYTH1 TPCN1
SLC35G1 WDR5 NNT ATXN7L3B ASXL2 RIOK3 ULK3 ZNF154 C8orf33 THG1L ADAMTS5 CUEDC1 SHISA2 ZNF317 CCDC194 DRG1 REEP3 PBDC1 NUBP1 SPEF1 FGFR1OP2 TESMIN CCNH SIRT5 ATP6V1C1
TMPRSS5 USP45 COL13A1 TMEM63B NCAPD2 CYB5A UROS DNAJB9 PRELID3B SLC15A3 SF3B3 CKS1B CALU SLC25A12 UBP1 CDC14B MRS2 EID1 GINM1 MRPL16 SMIM15 DMAC2 SYVN1 XRN1 EEF1AKMT1
CDK2 TRIM28 SEMA4D POLR2H TSTD1 DAO PCED1B TPI1 SPATA2L AMPD1 DAZAP1 C2orf81 LIN7A ECHDC2 FUZ CHEK1 YEATS2 MARK1 MRPL42 PPP1R3C TLCD3B VPS16 SAP30BP ZNF117 RTRAF
GTF2E1 FASN NRROS THEM4 GCHFR PSMD4 SLC24A1 CCT6A MAGOHB FAT4 MMP2 AQR KIF5B IL40 ATP5MF CDKN2D NFKBIZ PPP1R15B ZKSCAN4 MCM7 RAB27A VEZF1 RPL36A-HNRNPH2 CTHRC1 RPS7
SLC7A1 ZC3H11A FAM216A FBXW4 SLC25A33 SSX1 ANP32B GRM8 TPR DDB2 LTBP2 VRTN CFAP36 TMED1 ASPNAT CTDSPL SNX20 CFAP210 CEP57L1 CFAP97D1 TNFSF13 TPPP3 KIF26A COL4A6 CWC25
PRKAR2A PFN1 PIGK ZSCAN23 ZNF575 AIP VPS33B PSTK CHMP1A CATSPERE NSMF METTL16 RBBP5 GTPBP1 PCNP CTBP2 ERLIN2 CEP131 CC2D2B KCNAB3 ZNF419 KLHL29 ITGA5 STBD1 CPNE7
UACA MTX3 USP48 MGME1 TMEM242 TROAP NBPF1 H1-7 CPLX1 FOSL2 CKAP2L TMEM25 MDP1 TCF25 NUDT18 SLC35F2 DONSON DYNC2I1 MTCH1 C9 ARHGEF4 C19orf48P ZNF443 LZTFL1 GPD1
NAA30 DUSP7 PPP4R1 PIGC FA2H EIF4A1 SEMA4A PSMD1 ZNF506 TCEAL9 SSRP1 PATL1 LCE1E NSMCE4A GPR137C LAP3 C11orf68 DNMBP LHB PCF11 ZNF625 IL2RG MAP2K3 GAREM1 NEK9
SVIL RBBP7 RNF139 POLR2E MS4A7 RANBP6 APOE IGLV2-14 TBC1D1 HLF NXT1 TTBK1 TRIM11 NLRC5 TCOF1 P4HA3 XPR1 TPM1 CELSR1 PCGF6 YIPF3 FERRY3 MADD PIAS1 RAB33A
DNAJC13 ZFYVE19 DHX36 GIT2 AFF1 ISCA2 FCRL3 NFYC IMP3 EML6 FBXO5 EID3 RHOA MYO3B DZANK1 CDKN2A RFTN1 TSPAN3 NAT10 FBXO36 CORO1C LARP6 KLRG2 TIMMDC1 H2BC21
GLI1 CD68 SMAD6 ITPKB DOK2 ADAM15 FBXO17 TNIK SAV1 GMPS RPS26 GPBP1L1 H2BC9 NOC3L ERMARD EXO5 PIGS STAP1 DNAJB1 HYCC2 SNAPIN HOXB3 MAP4K3 PTEN SCFD2
DENND4A TMEM139 IFT70A DNAJB11 SLC35F3 FCMR CARD11 SULT6B1 ZBED8 POLR2B CP MKNK2 IGSF3 SYNJ2BP-COX16 PRKCSH BLVRA ECT2L TMEM203 RASAL3 HIGD2A HNRNPK HS3ST5 TRMO TESPA1 ELAVL1
RPL4 MZT1 C2orf76 LRRC36 KCNK15 ARMCX6 IGDCC4 COPS4 LBR PPP2R1B IFIH1 ZNF674 SAA1 COMMD6 FLNB MGST3 GALE DNAJC24 TTC39C ZNF81 NR2F1 DRC12 SPICE1 CRYZ UBA1
PAF1 SIRT2 CNOT8 NPAS2 CTXN1 PRPS1 CAP2 PDCD2L PSD CHMP2B MRPL34 FBXO21 FAM13A KLF15 PCDHB3 TSPO SMARCA1 DDX28 AIFM2 SLC2A6 WDTC1 BRD4 LBHD1 GOSR2 ACOX1
PRPF18 GNAI2 FNTA SOS1 HIPK1 RHOV KARS1 KLHL36 MTURN HERC6 NUMBL ADCY9 ANLN PDCD6 URM1 RRAGC GTSF1L GRXCR1 TUBA1B FGD1 B3GNT9 PCSK4 MDN1 GPR21 GPR88
CEBPD MSLN ROR1 USHBP1 KLHDC7A NAA40 RNF6 ANKRD40 CANX CMTM4 CITED4 AGTR1 TJP3 ELAC2 LMAN2 RAB5B TLX3 BCAP29 CREBL2 CLTB HAUS3 JUN PCDHB7 PLEKHA1 ARL8A
SRPK1 PPIF PHLPP1 SUGP2 ZMAT5 PLSCR2 EFL1 TSNARE1 NTAQ1 ELOVL5 FAM91A1 PFN4 OSTN HOXA11 PLPP1 MAP3K1 EXOC3 FCRL6 DYNLRB2 CARD6 ZCCHC10 DENND6B ATG4A FERMT1 CXCL10
LCOR ATP6V1B2 ZYG11B CHPF SEM1 ZNF511-PRAP1 ATP5F1E FNBP1L ZNF773 LONRF1 CDC20B NCBP2 ADSS2 VPS4A ECHS1 UCKL1 LRCH1 MED13L OAZ2 DHRS9 REXO5 CPED1 KCTD12 SUSD6 SENP5
ATP6V1F WWC2 HMG20A GOLGB1 TLR7 ATAD1 ZCRB1 TXNDC17 SLC30A4 PTK7 ZNF214 C1D MAGEH1 DDX19A ID1 EIF4B RBM27 ECPAS PDZD2 TLR9 PARP15 MPHOSPH10 FSBP GPLD1 SPINK6
TAF1 SPATA31F1 YWHAG SLC6A16 PLP2 CFAP57 G3BP1 YTHDC2 SLC2A3 DUSP18 KAZALD1 CPVL SPRYD7 SIPA1 G0S2 CLCN3 TRIM4 KDM8 SPEF2 FRMD5 RGL3 DUSP10 CARD19 HOATZ PTK2B
SMG6 H2BC11 IDNK FGFR4 SRSF1 ORC3 PARP1 IKZF2 SERF2 CDC25C CELF6 TTC22 GNA15 ODAD3 EXOSC6 TBX3 CHIC1 CSNK2A2 NPSR1 HDAC3 NLRP1 PPIG FGFR3 UBR1 BOLA1
TRAPPC11 NLRP14 MYL6 STUM VRK1 MTBP CYGB SRSF9 PSMC5 RMND1 H2BC26 AKAP19 MTRF1 ZC3H15 CEND1 URGCP C17orf100 FOS SOHLH2 STK38 RPE GABPB1 KIAA0586 LIMS1 ETHE1
DPF2 EEF2K ALDH6A1 NME4 MED14 MMAA SIK3 SFXN5 SH3GLB2 PRRT3 ZNF236 RNF157 EIF3M TRIM56 SDCBP ITGB7 HYAL3 MAJIN UPP2 DNAJA1 TOX THRB HTRA4 PLA2G4A HP1BP3
HOXD8 TMEM80 DAZAP2 ZNF26 CYB5D2 BAP1 PIK3C2B USP33 CENPI RCN1 PRR14 MED29 SACM1L NALF1 CERS1 AZIN2 ZNF146 USP43 TOR4A NR2F2 SRRM5 PROCR CAMK1 ATP6V0E1 PFDN4
NXPE3 ZDHHC2 ACAD9 CREM ATR PEPD NR3C1 AXL HDAC4 MAP2K7 CLCN2 PUM1 VIPR2 ZG16B DUT MET ARFIP1 GOSR1 PALD1 SECTM1 PPP6R2 COQ2 JPT1 SYNC EPHB2
ZNF107 TMEM238 NPVF DNAJC27 SEPTIN7 RPS15 ZFHX2 ZNF20 SLC7A13 INO80C RPL3L KAT7 TSEN54 LDB1 RCC1L DHRS12 KMT2E PLCXD2 CDKN2B CS RPL22L1 ZBTB1 EPHA2 EFCAB11 SORD
ZKSCAN8 ZDHHC23 IGFBP3 DNER CXCL8 PSMA2 C1orf21 GNB4 ETFRF1 PHC1 INTS13 TDRD9 NUTF2 ACTN4 STAM NUDT9 MRPL36 SGSM2 ANXA4 BMAL2 AP3M2 MINDY3 C14orf132 GDI2 TTC17
ADARB1 CTSS LRRC32 TMEM147 MPLKIP USP1 EGR4 ZCCHC24 AARS1 ANAPC2 FUBP3 UQCRQ MED12L MRGPRX4 CLIC4 EPHB3 RIC3 PSMB7 STRBP MAP3K8 ZFAND2A CYB561 BCL2L1 CRP GMPR
BACE1 IPO7 ENTPD2 ACAD10 KCNJ6 TULP4 RNFT2 MAMSTR TCIRG1 ZNF91 SUB1 DNAJC8 SPTLC2 RPS16 NKAP TMA16 EXT2 SHC1 OR51B4 ZNF576 RBM5 PHF24 MAP2K5 ZNF766 S1PR1
ATG7 PCDHGA12 SNRPB2 BICD2 HMGN4 FOXA3 LRRC58 YTHDF1 OGT ZNF148 GADD45GIP1 HSPBAP1 MSRA NTMT1 MAN2A1 INSR ENOX2 NSRP1 ADGRB3 TESK2 SPINT4 PCDH1 PIPOX ETNK1 CALR3
IL12RB1 CCDC87 CEP350 CENPL ASB15 POLR1D KIDINS220 EIF4EBP1 CNPY4 SCG2 SKIC8 ADCK5 SLC35F5 JAG1 LUC7L3 HAVCR2 GLS ADIRF GKN1 PYURF ARCN1 C2orf69 TIMM44 PEX6 ZNF493
PODXL2 B3GNT7 AGO2 CD19 CBLN3 ITPRID1 MTERF4 GPR52 TUBGCP6 RAB8B VAMP4 AKIRIN2 TXLNG TMOD3 RHOQ FNIP1 MRFAP1L1 ZSCAN21 MAP2 GHRL SLFN5 XRCC6 CHIC2 INTS12 TESC
STX4 PPTC7 FMO1 ARID2 MECOM VAMP5 DHFR2 MARK4 PHGDH METAP2 TMEM74 GLIPR1L2 ARL6IP6 TRIM25 SCML2 FBXL17 KCTD11 TTC5 MPV17L2 ARL16 PCGF5 AP4B1 ZNF267 DDX10 TIPARP
PYCR1 HNRNPUL1 MGAT5B DERL2 NEGR1 RASGRP4 PPIL6 FLCN PWWP2B IL11 NUGGC PRKCA TRPA1 PXDNL GPR137 DHDDS AVPR2 POLR3A SUMF1 ACTR3C XPO4 PLAAT2 KCNG3 ALDH1A2 NHLRC2
UBQLN2 DYRK3 SNAP23 IQCE IRAK4 LTB4R DCAF12 INSL4 FBXL7 LBX2 UMAD1 PLEKHM3 ZNF2 SDR39U1 TF CCDC83 DOCK4 DBR1 NSD1 AHR DNAH6 ZNF136 ATG9A LMCD1 RPL7A
MISP STIM1 SMAD2 IFT20 OR6P1 CYP2R1 SP4 TLR1 TRIM16L INTS7 ETF1 PPP3CC NAA38 RNASET2 VIRMA ZNF280C SMTN FKBP1A STAU1 MARCKS PCCB DRAP1 SAMD11 CHMP1B APOBR
TEAD3 USP34 TSNAXIP1 PIEZO1 EXOC4 ZNF57 NIF3L1 MRPS14 GIGYF2 EIF1 COA4 TMEM106A THAP7 PIF1 PROSER1 CHCT1 PTPN22 ZW10 NDUFS8 PKIG DDX42 ADORA3 CNN3 TDP2 MRPS2
ETV3 WIPF2 DTNBP1 BTBD19 TOLLIP PET100 RRS1 KLHL22 DHCR24 RBM12B HAT1 TRIM33 TADA1 SLC35B2 HSPB9 ZNF550 MAPRE1 POGLUT3 ZNF286A RPL10A RIPK3 LRBA NT5C TMED7 IL7R
MGAT5 PRF1 MRPS9 COX14 TCTN2 ATF7-NPFF TRAJ48 RNASEH2B GLIPR1L1 MACF1 NALCN RGS9 ANKRD16 ZAP70 CAMTA2 TSPAN15 SORT1 BAG5 P2RY12 ANKRD13C TRAPPC4 PSTPIP2 POM121 ANTXR1 CNST
USP50 DUSP19 CDK8 SANBR TLCD4-RWDD3 POLD4 DNAJC30 CYP7B1 KIAA2013 CALHM2 TEX26 PALM CES3 NCLN IDH1 ADAM8 SLC5A7 NDUFAF2 STRAP LIN37 CSGALNACT2 BBOF1 CIPC EPC1 RBM4B
TBPL1 SPINT2 ABTB3 GIN1 SEC14L4 MED16 RHPN2 IFFO1 RPL5 LMO2 BPHL PIK3C2G CCDC77 SIX4 CBX7 AS3MT PDCD2 FBXO45 MRPL12 PLEKHG7 FAM43A L3HYPDH TRIM61 HERC5 PIP5K1A
GDAP1 MATCAP2 APBB2 MEF2A SRP9 IWS1 WIPI2 OGDH ANKRD24 COQ8B ATP5ME PACSIN3 WDR35 TIPIN RAF1 ABCA12 TTLL6 DCP1A IDI1 ZNF665 ATF7IP2 ZNF697 PTPRQ SESN3 MASP2
NT5DC3 MRPL47 GTF2F1 NAGLU PAX5 MRPL20 AFG2A LIN7C ATRX TRAK2 GAS2 CMPK1 PIGH TRIM68 UGGT1 ZNF70 IL12A ANKRD50 ZNF234 PCDH9 TCERG1 C5orf34 CCDC57 MRTO4 DNAAF19
PPFIA3 YJU2B EIF2S1 HEY1 LYPD5 EPHA3 SLC4A4 NSUN2 RTL8C NUFIP2 ORAI1 SELENOT ZNF830 CEP290 ZNF331 TRAJ47 XYLB ADD1 CMIP IMP4 TERF1 BCCIP EXD1 SLC16A10 BRDT
MATR3 MAD2L1BP MBD2 LSM7 TRAFD1 RP9 PRMT6 TRIM47 MTA3 MAP1A PDE7A ZNF700 ZNF488 GNG11 RNF20 BRI3 PAPLN ATXN3 NOM1 CAMKMT TMEM82 GRK3 C5 TMC8 ZCCHC9
TMEM218 THEMIS2 VMA12 CD300LB MKLN1 COL19A1 COCH PIH1D1 BAD KDM3A CPSF7 CBX2 RGS12 SURF6 GGT7 CASP7 SLC3A2 CSTA DNM1 TARS2 EPB41L4A EHHADH STMN3 RRAGB UBR4
UQCR10 MT1X TMEM78 MIS12 RAP2A PCNX1 GTF2E2 PARP2 ACTRT3 FUT4 RNPS1 JAG2 GNA12 OR6J1 ACOT11 KRIT1 DPH2 EIPR1 KRT19 C19orf25 LRRC17 TRPC1 TOE1 PIEZO2 THAP12
CIT AGPAT1 PCDHGC3 CORO6 RHOF RBX1 RAD51AP2 UGCG UBL3 PPIB DPH3 COX7A2L CCDC93 H2BC5 STRIP1 MBTPS1 GIGYF1 RNFT1 PYM1 GNPAT FGD2 BCKDHB MRPL13 CCND3 RAB39B
MRPS12 IPO4 DCAF17 KIAA1328 TRAF3IP3 DENND10 DEDD2 TXN2 ABITRAM PRKAA2 MIGA2 RIGI CYSRT1 KAT2A FAM220A STX12 NR1I2 C1GALT1 AMDHD1 DCAF6 CCR8 NCOA7 MIS18A HECTD4 STEEP1
PDSS2 USP14 PNN HSBP1L1 TNS4 DLX1 RNF215 MRPS18C KCTD20 OTUD4 PTGER4 FBXO46 HBP1 TRAV8-7 COPS7B POLDIP2 TNFAIP1 ARL4D CARMIL1 HPCAL1 RFESD CADPS2 IDE DHX58 FOXA1
ANKLE1 VWA8 BTBD1 CRLF3 C8orf48 MYOF RAB4B PSMB5 ELAVL3 NELFB CCNYL1 CIART CGREF1 TMEM256-PLSCR3 PTBP2 LHFPL3 FUS RPS13 CMSS1 SNRNP70 B3GALNT1 ZNF626 DNMT3B NIBAN2 PANX1
OSGIN2 NMRAL1 ZNF75D HAPSTR1 TUT7 FBXO42 WDR27 NTRK2 DDX25 GJC1 ZMYM6 CEBPZ SKP2 TPH2 GRK4 GMEB1 IKZF5 NCOA6 WDR7 SPTBN4 DMAP1 CCDC112 PSMB6 SLC6A8 CCDC38
NME5 TOX2 REL FAM111B MRPS28 HAX1 WDR70 CCL2 PHF6 EGLN1 BANF1 SMNDC1 AAR2 PTGES HLTF SETD1A VEZT HES1 PLEC HSPA5 RRM2B PPP6R1 NDUFAF5 TMOD2 MAP1LC3B
SAAL1 IFNW1 MSANTD2 LRP11 RTN4 IRAK1 AMIGO2 SQLE TSR3 SYAP1 KRCC1 YIPF4 PGAP1 CSE1L ZNF611 RC3H1 SEC31A DPP3 APBA3 ENDOV SUN2 OXA1L CEP295 EIF1AD SLFN13
POP7 GARIN5A PGGT1B TBX6 RBM17 GRIFIN GPX8 NKAIN2 TCF7 S100A1 RAB5IF PCGF3 SUDS3 UBR5 ZNF461 HEMK1 ZDHHC20 HIBADH SPESP1 ARMCX5 BUB1B THTPA MAP3K21 POC1B ELMOD2
FIGN CENPW COL4A4 SMG9 LDHC COPZ1 HIP1 DENND4C AP2M1 PID1 TAOK2 PSME4 CHAC2 TFE3 FTH1 OBI1 SLC27A6 ANXA6 FAP DGKA FAM227B KMT2A RPL27A RAB11FIP2 SHKBP1
SIPA1L1 MRPS27 RIMS3 SREK1IP1 COX6A1 CSRP1 POM121C NAA10 SYTL3 ARMC7 GSPT2 KIF21A CCDC14 ZSCAN10 USP51 KCNJ4 FFAR3 CHEK2 POLR2K WDR75 CYP46A1 RASL11B IER5 CDC6 TAF1D
LANCL2 ZNF684 INPP5F DUSP2 MRE11 ZNHIT6 TCN2 NBAS CPEB3 PPP1CC TRIM8 LETMD1 HDAC5 BPTF CDIP1 PHOSPHO1 SRRT TEX19 SNAI1 TRAPPC6A TP53BP1 ZMIZ2 PITPNC1 SPTY2D1 MTMR9
CD99L2 NUP58 SLC7A5 TRIM5 DIS3L2 DHODH ITGAV TRAV8-3 CASP6 RDX FGF22 SUV39H2 PTTG1 ZNF33A PTTG1IP TSPAN16 ZNF844 GPATCH2 FRMPD2 CHML MKS1 PDZD7 MTERF1 ZUP1 IL10
CD8A RPS4Y1 SERPINB5 PGBD4 NUMA1 CHMP5 SEPTIN8 KDM2A CAD ZNF160 EXOC2 NCEH1 DYNC1I2 DOCK8 CYREN SSR3 PGCKA1 SFR1 SPRYD4 CAVIN3 OR51E2 PIGQ TLN2 RAD51AP1 SLC12A2
ATF1 ERO1B FYB1 BATF2 RPLP0 RPL39L ZFP64 KIAA1614 ZNF18 PDE11A DEMA1 HOXD10 TOMM70 FCER2 LNX1 SLC49A4 CD200R1L PLEKHH3 TBC1D9B CHST3 H2AZ2 DHX8 TREX1 ASL MRPL9
MAP4K2 THRAP3 STX18 CEP85 PYROXD2 IFT52 GUSB CERS5 RWDD4 FDX2 ACAT1 NECTIN2 RBM15 ZNF354B PLCD3 ASS1 IGLV1-47 SGPL1 USO1 BIRC5 ZBTB4 SLFN12 RAD51C OXCT1 FEZ2
GK5 ITK INPP1 FDXACB1 CEP43 ARHGAP42 ZSCAN18 INCA1 ZKSCAN2 ZNF793 APEX2 MGA KCNF1 PARPBP FAM168B ITGB8 IL18 RSPH4A TRA2A RFX7 IPO13 CHCHD1 PNP RARRES1 CYP24A1
ATXN2L SLC1A4 DIRAS1 KCTD19 SGF29 PM20D2 STK16 HIVEP1 CCT6B CIRSR VCP DDX39A GCSH COQ9 BAG4 HSDL1 PPDPF IL4I1 CTR9 AFAP1 SZRD1 TCP1 AP1M1 IER3 HNRNPA1
GABARAPL1 LRFN4 UBL4A MEST GIMAP6 LIPT2 TUBE1 NKAPD1 FBXO6 TOP2B DNA2 STON2 SNRNP25 SEH1L NUPR1 SLC29A3 ZNF491 TMEM33 GCLM IVD CFAP97 NCAPH2 GTF2H2C IPO11 ZDHHC3
PHKG2 ILK PRUNE1 IL10RA AIRIM MED12 KANSL1L CISD2 STEAP3 COG5 BMP8A PTPN13 EDEM3 ACY1 PLEKHA8 ENO1 COLGALT1 SDF2L1 PHLDA3 RNF225 TMED8 NXNL2 SHCBP1 SHOC2 MAN2B1
TBL3 NKAIN4 ANKRD29 HNRNPD SIRT1 CHGB BMP2 RIBC2 KIF16B RPLP2 ZNF561 SIAH1 NME3 POMK ORC1 CLDN16 PJVK TBC1D30 CYBA PIMREG CEP250 FIBP CANT1 MIPOL1 REV1
GABRA6 CHURC1 ZNF438 THAP4 ADORA2A TIGD5 EVPLL SH3GLB1 EFHD2 CKLF TIMM17A HACL1 RD3L LDHB DOCK1 METTL8 NDUFA13 PHOX2A LIAT1 BRD10 SPRYD3 AFF4 THNSL1 EIF4G3 PNPLA4
ATL1 CNPY3 STPG1 CALHM6 SDHD TAF9 MAFG MTHFD1L IL6R RAB33B U2AF1L4 MEF2D CLK3 ARHGAP21 PIK3AP1 BHLHE40 ZNF837 CD274 NOTCH3 FBXW2 RPAP3 ATP8B3 LRPAP1 FBXL8 GRWD1
MIB2 LRRC20 EME1 SLC6A6 GPSM1 ITGA1 FBXL12 HPSE SENP7 CIAO2B RTF2 CALB2 EGFR DENND2D UGT3A2 POPDC1 TTL IL1A DMGDH ORC5 OR2L13 SELENOS ZNF525 ZNF181 CAB39
ZNF791 PRND WDR55 ZSWIM1 TSPAN14 DDX50 MAML1 PPP3CA FGF7 UBE3B ICE2 LEPR CAPN7 HYCC1 IGLV2-8 PDS5A NUP214 DDX51 METTL4 KCND2 SMIM28 ARIH1 LRP5L EPN1 NPPA
C4orf33 PPP1R8 ZNF540 CTDNEP1 ITGAX CIAO1 SCO2 APMAP ZP3 RNF2 MAP3K4 IGLV4-60 TYMP GTF2B G6PC3 SLC18A1 TBC1D8 LMBR1 GSPT1 SRRM4 PTPN3 SLC41A1 FBN1 APLN NCBP1
CYYR1 UCK1 TYW3 CDC73 AFTPH FRRS1 IL20 ALKBH4 CMC4 VPS9D1 OR5B12 CCT4 AFF3 YME1L1 MAPK11 MALT1 ST3GAL2 RBM19 PSMA7 SNRPA SOX12 RALGPS1 SAMD9 NFU1 DESI2
CSNK2A1 SCPEP1 HDAC1 HABP4 CHCHD5 PKMYT1 TRMT6 GPAA1 PLBD2 CARM1 ZNF440 SLC22A4 NPM1 ZNF365 HNRNPR TRAV8-6 SUPT20H RAB39A FMO5 EP400P1 TUSC1 ISCU DTD1 SLC35A5 IBTK
AKT2 XRCC1 TSSC4 HELQ ZC3HAV1L FAM193B ATOSB TNFRSF17 URB2 FBXW8 ODF2L PIN4 DOLK HEXB SFPQ PPP2R5A GSDMB COX11 ABCE1 GALNT18 MISP3 PMAIP1 NDUFA12 MRPS21 ARRDC4
RADX WDR19 CDYL2 BAX HSD17B1 MYDGF ABLIM2 NT5DC1 RFWD3 SPATA4 MS4A3 PSCA COG4 WWC1 TRIB2 NCKAP5L POC1B-GALNT4 TP53 CCZ1 OMA1 MRGBP P3H3 SBF2 MZF1 WBP2
CMTR1 SMIM10 RRAS SHPK EIF2B1 EIF1AX PIGN CYP2C8 JMJD7 SGK1 SLC16A7 SSTR2 FBXO8 CNNM1 SUSD3 RPS10-NUDT3 ZNF45 MEGF8 TWF1 XYLT2 HIRA CPAP LRP3 ELL2 C2orf92
RNF141 KIF21B MFNG BAG2 SGK3 CCDC191 FPGT IFT22 ZNF239 SETD3 C1QTNF9 ISG15 MMRN2 PLEKHA6 EIF4G2 MOXD1 SLC16A13 ZNF891 RELL2 EFNB1 GNAQ MAPK12 HSPA6 AP4S1 GRIPAP1
MCOLN1 HJV B4GALT6 PLCXD3 CRIPAK ZMYM2 TXNDC12 ALG9 ZNF281 ZNF25 PDE4A PCID2 GTF3C5 PLA2G12A SNRNP40 ZFPL1 WDSUB1 UTP20 PSMC4 ATRIP ESF1 CYP1A1 MFF HIKESHI RANBP3
DNAJB14 CLSTN3 RBM18 TZMP1 GID8 ZSWIM6 MIF4GD KIFC3 SSH1 COX18 COL1A1 ELK4 ATP5F1D DIAPH1 CR1 CEP97 BSG SNX27 IL4R TSC22D4 THAP9 G3BP2 TBKBP1 CCDC124 ATP5MG
MGMT APPBP2 SDHC ODR4 NUDT8 MYBPC2 SPACDR CLEC17A YWHAE PRKCE PEBP1 ISL1 API5 CCDC68 CIMAP3 CARMIL2 RAVER1 DCAKD GUK1 SHLD1 AURKAIP1 TREML2 APLP2 MSMP C19orf33
BEST1 CCDC138 TLCD1 LIPM HOXA4 ACLY BARHL1 SMCHD1 ABCD2 MIOS MTCH2 VCF2 QSOX2 NBL1 ATXN7L1 PAXX PPM1D C2orf15 SLC1A5 CRTC2 PC UNC13A TNFAIP2 ARMH1 PSME1
LIG3 SRFBP1 CNNM2 CYP2U1 HMGA1 TESK1 DUSP4 GTPBP8 PLSCR3 ECE1 OXSM ZNF627 STAMBP PPIA ANKRD10 CCM2 PIGW RPP14 PPP1R9B RNF40 DVL2 CD151 ACAP1 TNPO2 CHFR
TMED9 BCAM ECHDC1 ZSCAN12 LIG1 GAR1 ATP6AP1 SOST GNAZ MRPL35 PIGBOS1 DAPK3 FDPS ELP2 GPR148 SPSB1 PATZ1 SMU1 S100A6 MRPS31 NUP88 ZNF572 VNN2 SCARB1 LRSAM1
NDUFB7 RBP5 PLAGL1 MSX2 EDEM2 CDH24 SPTBN2 TES APTX EIF2S2 GEN1 C19orf73 TTYH2 ABHD14B WSB1 JADE1 EFCAB7 LYN MCOLN3 TICAM1 KAT2B ECEL1 MINDY1 ZNF487 CEP83
ZNF652 SETD5 G6PD ZNF165 POLG CASK VPS13A UBOX5 ZPBP2 CDC14A IFT57 SAMD4B KLLN ATXN7L3 CCDC137 KLHL17 ASB7 ZRANB3 ANKRD13B RAPGEF5 PDLIM1 C19orf47 ZNF780B TLR3 HMGB1
OR4E2 C2orf42 DCPH1 RABEP1 FAU AXIN1 SCN1A IMPA2 TBC1D10A CDC20 SLC35D3 EDC4 GPAT3 MICU3 RSPH1 RUFY2 ZNF888 FOXC2 DYRK1B SLC25A19 DYNC1LI2 PAWR SS18 NECAB2 GPR176
DIP2B IGFBP7 CCN2 TOMM20 CSMD3 HNRNPU TXNDC16 TRAJ31 PWWP3A APOBEC3H HERC1 HMGN3 VAC14 CCDC144NL TMEM87A SPAG7 PPA2 TRMT10A GRHL1 NFATC2 GABARAP ZKSCAN5 CYP27A1 MYO1H PACS2
MR1 RILPL2 PUS3 ZNF709 BAIAP3 TFPI SLC25A38 C2orf68 GPBP1 CAPRIN2 GRK5 GPATCH2L CD70 HNRNPLL SWSAP1 GNPDA1 ZNF827 ZNF417 COMT RBM41 MICAL3 SLC30A7 HSD17B10 MED27 POMGNT2
RHBDL3 ANKRD11 ARL5B MEIOSIN CYB5R5 DNAJC2 TM9SF1 DUSP5 SEMA3F P2RY14 H2BC13 SRPRB CDK19 PLN OSTC HTRA3 TRAPPC3 SAR1B DOCK10 DPM3 OTULIN ORAI2 SEMA4F LRRIQ4 GPRIN3
MMP26 MBOAT2 VPS36 PREB MZT2B AHSA2P DCUN1D2 PRELID3A ITCH ARHGEF3 RSRC2 MIIP HNRNPF RABAC1 MED26 PIGL GRIA2 ZNF800 SYCE2 TMEM14C GPR160 ADAR PCBD2 GAB1 GDF11
GPR85 CLHC1 FAS FIP1L1 EMP3 METTL22 OR6K3 SETDB1 ADO ACTR3 SKAP2 DPH1 HEPH PF4 HBA1 MSTO1 CDC5L PGBD3 SEMA3D PPP1R3G PLEKHA5 AP3M1 FAM171B FBXL3 DENND4B
DALRD3 SLC16A3 WNT7B PANX2 EFR3B SMYD3 OSR1 MRM3 PRP4K KCTD5 SOWAHA COX7C GPR183 TRIM32 TBC1D31 BAZ1B CNTLN TMEM132A MAEA ACBD3 TRIM7 NAP1L2 OSM MED17 PDHB
CEP70 HNRNPDL EIF4ENIF1 SF3B4 POLN KIAA1549 POLR3F PNPLA1 YIPF2 PGAM5 MOSPD1 GID4 PAK2 HTATIP2 TARDBP TAF8 ZNF879 CORO1B CNOT10 VPS28 ZNF557 STAG1 SIX5 KBTBD8 TOX4
HNRNPM LYPLAL1 PPP1R2 MMP17 DNAI4 MIER2 KMT5A ZNF43 FHL3 TCHP CARHSP1 SERHL2 INPP5K GPNMB UBE2C RBM48 PAK4 TMEM41A RBPMS2 STK40 ALKBH1 CAMSAP1 CIB2 ZNF219 TOMM22
POLD3 UMPS RAB7A BRME1 SORBS1 FBXL5 MICALL1 LIN52 CD101 DEF8 SLC5A3 ZNF718 SLC25A1 AEN NDUFAF7 CCDC18 RAP1GDS1 COBL TRABD PITPNM1 PRMT5 NAXE CAMP ZNF772 MRPS35
NMNAT1 CCDC198 SAMD10 CD53 OR6C1 NEK2 TCIM CDC26 OXLD1 NUDT2 XBP1 METAP1D GNG7 E2F4 DLD DDX23 ZC3H4 KLHDC10 PTGER2 SUCLG2 KATNIP CPSF1 ZNF316 RSU1 IL5
ERCC3 PPP1R36 LCP1 TMEM169 LCE4A PHF7 ADCY7 GPT2 DERL1 KIF13B DLG3 FBXO3 DHX57 ULK1 DDHD1 BEX3 NAA35 CCT5 ANAPC1 ELOB ZBTB24 MRPL33 CYP20A1 CHCHD6 ADK
PUSL1 SRSF6 VIPAS39 GLS2 ATP13A1 DENR OR51Q1 SLC35D2 ZNF568 GDF5 TIAL1 DOHH TBC1D22B SLC2A4RG BMP8B TEX9 TRIM6 RNF122 CTCF ERF SMAD5 APOBEC3D ACYP1 LAPTM4A CCDC187
BLOC1S4 HOXA6 CNNM4 H2BC12 MEX3A MPHOSPH8 PI4K2B SLC45A4 RAB34 ALPK1 P4HA1 SUFU AREG GPR173 SPHK2 GOLGA1 CPB2 ZNF134 STAT5A ATP5MC2 MMP16 VASP TMEM11 OSMR METTL25
SLIRP-OT1 TRAJ34 H1-0 VRK3 SUPV3L1 NCDN ZNF17 MRC2 RBM22 POU3F2 LXN FECH SEC61A2 IFITM1 RPL9 SLC31A1 NKX6-1 CFAP69 ANOS1 SYCE3 AVL9 TRAF1 MAP3K10 SCIN MTOR
ZRANB2 CRELD1 INPP4A PDE12 DNAAF8 ATP6V0E2 CCDC134 RIPK1 CAMSAP3 MARCHF2 FAHD1 SCRT1 RBPJ ULBP3 U2SURP KCTD3 RNF19B DYNLT1 SDHAF2 SHMT1 ZFP1 HMGCS1 CDC45 TSC22D1 FBXO33
SRF ABCA2 ZCCHC17 LRRK1 BRWD3 KREMEN1 GRSF1 COQ4 LDLRAD4 PRDM15 CEACAM16 RAI14 TJAP1 ANKRD13C-DT ZNF605 RTL8A ALDOC NIBAN1 RCAN1 SETMAR RALGDS ARPC3 SGPP1 ASB13 KLHL5
ABTB1 DCTN2 TECRL CTU2 SPMIP4 GOLM2 GTF3C3 AGA NCKAP1 CLCN4 CHAF1A RAP2B DNAJC1 FGF11 USP53 TRIM22 BRI3BP C8orf76 HECTD1 GFI1B GNAL MMP19 NPR2 MAGI1 ATF7IP
PKD1 RASSF6 UPRT AIFM1 ZNF83 TM2D2 PFKL MFSD11 NDUFAF6 SWT1 PPP6R3 MYCBP2 FRYL JRK KLHDC8B ANKRD31 B9D2 GUCY1B1 CRPPA ITFG1 AGMAT QSER1 FNDC3B SINHCAF STK32C
ZNF620 NDUFAB1 PLTP ZNF564 ST7 PTK2 DDX59 LRRC31 TTC12 PEX14 ZNF544 FOXJ1 RABIF DCLRE1A PRTFDC1 ARL11 PISD AP1AR CENPC RHPN1 SH3RF1 SGTB TRAPPC10 KCNN3 WDR76
FOXK2 TBXAS1 EDEM1 ACP2 PLCD4 ZNF32 ZNF207 CFAP410 RPUSD4 ZNF730 RPS27L MRGPRX2 DDX46 B3GNT2 RWDD2B SFTPA2 GLCE C2CD2L IDH2 TMC7 RASD1 SLC71A2 ADAM11 KLHL7 LDOC1
TTPAL BIRC3 TNFSF11 UBE2K METTL27 SS18L2 CFAP418 ANKRD23 FBXO4 MCAM HSPB6 CCR1 DTNB NAPG CSF3 HTRA1 TMEM54 ACTL6A PGM2L1 EIF2B2 AURKB RAG1 CNKSR1 DDX21 DGCR8
SNRNP200 NOL8 RPS19 NOP10 ZDHHC11 ARL6 MED24 ZNF141 CCDC25 ABHD17B EDRF1 NUP37 TYW2 ATP5MK IGLV8-61 MTMR8 ERAP1 ANKRD39 LSM1 CAST TSPAN5 FXYD5 CHMP7 PGLS TMPO
RAB2B SNRPD2 SCYL3 GORASP1 OCSTAMP S100A16 FHIP1A SLC34A1 LYRM4 CACNA2D3 ARL14EP VWCE C11orf71 USP25 XDH ZHX3 EDN2 XPO5 HNF4G POLB SCGB2B2 RAD9A C3AR1 AMPD3 SIPA1L3
TTLL4 DNAJB7 USP2 CFAP52 NEDD8 MTPAP ADGRA3 SLC27A4 GABRG2 TC2N PTPN9 ARAF EEF1E1 SERP1 DYNLT3 GLO1 CD2AP STIL MRPL39 HIGD2B SMAGP SLF2 C2CD5 SKIDA1 RRP9
XPNPEP1 TRIP13 OR2B6 ABCC3 DLEU1 CMTM1 NDST1 NUDT13 RASSF4 CHIT1 CA9 ATP13A2 TLCD4 SUPT3H CPSF4 RND2 LARP7 SLC9C2 TNRC6C F2R PRKCI NEIL3 FCF1 ABRACL MRPS6
TRAPPC2 CLIP2 GFRAL ATF2 EIF5A SWAP70 KCTD9 AURKA PHTF1 NACAD RNF115 MSC NR4A3 KRABD2 RAC1 ZNF865 INTS8 BRMS1 RPS3A RCC2 ZNF311 NOTCH1 SPRY2 RPEL1 DERA
TRNP1 NDFIP2 IARS1 PCLO RBMS1 NDUFS2 CD320 RTN4IP1 ZNF404 GSE1 TPP1 FLOT2 FANCI CSTF2 TLN1 EFNA4 CEP104 GBA1 TCF24 TLE3 RUFY3 TMEM116 ZNF490 SYNE4 RBM15B
SIL1 ENPP4 ANXA2 KAT14 ARAP2 LRRIQ3 ESAM PABPC4L ESYT3 MT1M HBEGF RUVBL1 MTRNR2L1 HPDL SNX10 WDR17 UBXN11 ITGB3BP PWWP2A FAM234A PHYH UBE3A UFSP1 NCOA4 AHCY
SLAMF1 FOXE1 ZNF383 NDUFS1 BIN3 MFSD6 ROGDI PDCD11 MON2 ZNF514 JOSD2 TINCR HNRNPUL2 CYP2C9 BIVM RNF31 DUSP12 SENP3 MDC1 MTHFD1 WAS LMTK2 UBALD1 CAGE1 SCLY
RCOR2 SORL1 RPP40 CCNK SNAPC2 IGLV9-49 ZNF296 ABHD15 LAS1L TSR1 JMJD1C SPAG6 TCEAL8 WWP2 DDX41 CHCHD7 TMEM44 GJA3 POLD1 C8orf88 DMRTB1 KNL1 TMCO1 DNM2 PAGR1
VASH1 FCER1A CD46 C1GALT1C1 ABCB9 LRRIQ1 PGBD5 VTI1A EMSY UBE3D XPOT SAYSD1 DOK7 MORC3 PTGIR LRIT3 DNAJA3 KMT2D AACS NLE1 PTGES3L ZNF580 PRR13 PANK4 HNRNPUL2-BSCL2
PRDX1 ABCA1 IRX3 HOXC10 DGKE BROX SYNGR1 SERTAD3 CCDC9B NARF HMCES SURF4 SERPINH1 LRRC3C ZC3H11D ENO3 CTDSPL2 PCDHGA11 FEN1 LRP8 GIMAP1 BRAP EXPH5 BAIAP2 HDGFL2
PRPF40B SMC4 PFDN2 GLB1 ZNF16 PROKR1 NEXN NUCLEOLIN SDCBP2 BLOC1S1 MSH2 SASH3 FNIP2 PLIN5 HPS6 ZBTB38 SCFD1 ZNF268 BRPF3 PRKAG2 LRRC24 FCRL4 TDRD3 EPS15 HSPA4
HSD17B11 LAMC3 EBPL NCBP2AS2 CEP78 AARS2 HINFP STIMATE-MUSTN1 SFXN2 CEP135 ISCA1 IFI16 RNF217 ALKBH5 ACYP2 LDAF1 ALOX12 PDHA1 OGDHL SAP30 SOD2 MILR1 MLF1 C3orf80 STARD5
CYB561D1 LAPTM5 THBS4 EPPK1 TPRG1L LYPD6 FBXW9 BAAT DEPDC1 PRADC1 PACSIN2 KCTD21 KPNB1 RAD23A MRPL28 MSRB2 PRKAR1A FBXO7 RPL18A JADE3 THOC1 HGSNAT IL17RC PCNA UBE2F
ZNF143 ENTPD6 LCORL SPOCK2 CST11 PARN SNX1 LIN7B ABR EHD1 TAOK3 ATXN1 NANP SEPTIN9 RPS6KB2 LYPLA2 COMMD2 C12orf57 TMSB10 LDLRAD3 CRLS1 NEK1 TOB2 PES1 ZNF48
BEX4 STAC2 ATF6 TRIM65 IPMK GART NR1D1 XTBD1 KIF2C ANGPTL4 MGLL SLC30A9 BCL2L12 CRY1 ANKRD13D ZNF142 CCNT1 SEPTIN11 MORC2 PRR34 SPRED1 VTA1 ZNF101 TRMT61B PSMD5
NDUFC2-KCTD14 RSPRY1 LYSMD1 TTC32 SCIMP TNFAIP6 ORMDL3 SERPINE2 ARL6IP5 FBXO24 XRRA1 WDR3 ZC3H8 EED ALG6 MVD MAPKAP1 FLYWCH2 FTSJ1 RAI1 FYRD1 LDB3 MSH4 FAM50B ULK4
PKN1 MTMR12 CAMTA1 LACTB STK36 NAT9 PLEKHN1 CCDC97 MLXIPL MORC4 TP73 EIF1AY RRM1 ZBTB48 CBX6 NIPAL2 MKRN3 SIN3B NDUFA9 ACTB IGF1R NMT2 CEBPZOS GRIK4 ZNF708
ARID5B CDC40 MAPK8IP3 PPP1R3F COQ3 RBSN PPWD1 SLC25A13 NSMAF DSC3 KHK PEDS1 CDK5RAP2 RNF167 RNF149 ALYREF MAPK9 ZAR1L ARHGAP44 HIF1A LRRD1 ISOC1 TNRC6B ZBED8L CCDC80
MTA2 DYNLT2B ZNF75A ABCD3 CFAP68 PIP5KL1 ZBTB43 ATPAF2 SHC3 ACSL3 RSF1 CELSR2 BSDC1 FYTTD1 SNX33 RNF24 MSX1 ARHGAP22 HOXC13 SLC2A4 TRIM71 SUPT7L DGLUCY TAF11 KCNQ4
CNPY2 METTL3 FABP9 IGSF10 ZNRF3 ZFYVE16 BEND3 LRP10 PRKDC DGKQ UST MEGF9 IGKV2D-40 GJB2 KIRREL1 RNF25 SNRPD3 B9D1 PCLAF PTPN4 FAM53B ARL8B TM9SF4 WHAMM PAICS
TUFM SSBP2 HOXB5 ERI2 LIPA RIMS1 ARK2N EMG1 ACKR2 POLDIP3 AK6 C8orf82 SRD5A3 SCAMP2 ASAH1 NR6A1 PCK2 TMEM59 DCXR UQCR11 SMPD3 ITPKC IL27RA PRICKLE4 CASP10
MN1 CAPG MBTD1 CCNT2 ITGB1 TMEM258 STXBP3 OLFML3 NRL NUDC TLR10 MGRN1 LRRC25 CR1L RAB40B CCNC AKR1E2 CHD6 NYX CEMIP ASB6 GNAI3 SRCAP KLHL18 NUDT5
NRXN2 OLFM3 ZZEF1 ODAD2 GOT1 DDA1 LACTB2 OR1L3 HACE1 TBL2 C19orf12 UVSSA ZNF714 BFAR ACO1 FRMD8 MLEC OBSCN-AS1 FMNL2 ZFP62 CKS2 ARHGAP1 MAP3K5 GADD45G COX17
CHST12 TRMT13 SLC38A12 CHKB-CPT1B HCFC1 TAF5 IGF2BP3 LTAP1 CEP128 WWC3 ZBTB18 WASF2 FAHD2A ABCA9 MASTL ZNF689 UGT1A5 TLL2 LY9 TMEM120B SERPINB1 BACH1 CLDND1 PIP5K1B HAS2
BAZ2A DNAAF1 FLRT2 ASPHD2 MTIF2 NAGK NAA20 PIK3R6 COL12A1 MXD1 ZBTB11 PIWIL4 CDH17 ALDH9A1 RNASE6 UBE2Q2 PIKFYVE EVPL MCMDC2 NR4A1 ZFAND1 MYL4 VGLL3 UQCC6 YTHDF2
F8 MIGA1 TONSL KMT5C RPL23 IGFBP5 ATP2B4 PAFAH1B2 CSNK1E GUCY1A2 BFSP1 BTG2 KCNQ5 CADPS GFPT2 KRT80 ZNF594 PTMA NKX3-1 GALNT1 LCE2A AOAH SRP54 TP53INP1 SLC4A11
SPTLC1 MFN2 PSMA4 RPA1 EP400 DERPC MLKL EAF2 ZNF14 MORN3 COPZ2 RPL41 PPP1R3E POLRMT SNRPD1 MMD MPST LRRC15 PTAR1 TWNK SRSF5 YAF2 PLS3 INTS6L HDAC10
PEMT NT5DC2 PLXNC1 SSC5D SNAPC5 COL27A1 GINS1 CCDC90B ARMH3 DNAAF2 CEBPE ZNF738 DSTN CKLF-CMTM1 LAMC1 LRRC34 APC2 IL23A FOXP4 GOLIM4 SLC9A4 KIZ IRS1 SIDT2 CYP51A1
DACH1 CENPS CWF19L1 MARCHF4 HDAC8 GALNT10 NELFA SOX17 PHACTR4 NARS1 PLAAT1 GTF3C1 NUCKS1 OTUB1 NIM1K RAD1 ENDOD1 NTS DEPP1 ZNF737 DCUN1D4 NIT2 PLEK2 ALKBH8 EGLN2
UFD1 NETO1 PSMD3 TRIM35 CDH19 NDUFA6 PDZD8 BAMBI C1orf159 MACC1 NT5C3A COA6 SRGAP3 LIPT1 PSMC3 PCSK1 ZNF347 SP2 HESX1 ZFP41 ZNF527 TRMT10B LOC112694756 MSANTD4 PHACTR2
BOLA3 COQ5 NANS XKRX CCPG1 SAMHD1 CRIP3 NSUN5 STK33 ZFP3 PLEKHG2 ALDH7A1 BCKDK CALCOCO1 HOXA1 STARD8 MEX3D EMX1 DENND1A PRRC2A CLPTM1 ERMN RRP12 TYROBP TASP1
RPS3 INTS2 LRRC74B TMEM154 SOX9 RTN2 AK9 TMEM135 CD79A DIS3 HMHB1 SART1 HEXIM1 VBP1 CCN3 AKR1C1 PGAM1 TRIM69 BOD1L1 C15orf62 PPP2R5C NHP2 TMEM230 STX6 NAAA
TTLL13 SLC25A10 FSCN1 INTS4 NOXO1 RAD54L CYTH3 CCZ1B STYK1 RAET1G ERBB2 GSTA4 DNMT3A IPO9 TSPYL1 RIDA UBLCP1 CARS2 CTU1 VCPKMT UEVLD IFT38 MAFK CREB3L4 SDC4
PPP2CA PTPMT1 SNIP1 SYT5 DYNLT2 VPS72 TMEM128 AGO4 RAB3D GPR180 MTX2 AP4E1 GARS1 EXOSC4 MCRS1 PIERCE2 PPHLN1 BCR HAAO ZNF780A CRACD CA13 GPKOW CCDC86 LINC03040
NOP14 FBXO9 RUNX1 ALDH4A1 BCHE NPPC ST3GAL1 PIDD1 KLHDC3 PSMB4 LARS1 NOL6 AMDHD2 PTPRU SLC22A15 DNAI7 PRELID1 CERK RBM7 DPY19L3 SSX2IP CCDC71L TGFBRAP1 H2AX LRRC27
TNFAIP3 CTNNA3 NPW RNF123 IFT46 NHEJ1 SMAP1 DSE GEMIN8 DNAJB2 SLC9D1 OASL SLC15A2
